TEP1 (Homo sapiens): relations recorded in curated interaction databases

TEP1 interacts with ACTL6B (BioGRID) [PMID 33961781]; ATN1 (IntAct/BioGRID/HPRD) [PMID 16713569]; BAG2 (BioGRID) [PMID 33961781]; BAG5 (BioGRID) [PMID 33961781]; BLM (BioGRID) [PMID 19329795]; BRCA2 (BioGRID) [PMID 27433848]; BRD3 (BioGRID) [PMID 31753913]; C1QTNF2 (BioGRID) [PMID 33961781]; CCNL1 (BioGRID) [PMID 33961781]; CIB2 (BioGRID) [PMID 33961781]; COLQ (BioGRID) [PMID 33961781]; COP1 (BioGRID) [PMID 33961781]; F12 (BioGRID) [PMID 33961781]; FTL (BioGRID) [PMID 33961781]; H2BC12L (IntAct/BioGRID) [PMID 30021884]; H2BC9 (IntAct/BioGRID) [PMID 30021884]; HNRNPL (BioGRID) [PMID 28611215]; KLHL14 (BioGRID) [PMID 33961781]; MAP7 (BioGRID) [PMID 33961781]; MARCKS (BioGRID) [PMID 30942445]; MTDH (BioGRID) [PMID 22199357]; MVP (BioGRID) [PMID 10551828]; NEUROG3 (IntAct/BioGRID) [PMID 28514442, 33961781]; NOP53 (BioGRID) [PMID 33961781]; PARP4 (BioGRID) [PMID 15169895].
TEP1 interacts with PIPSL (BioGRID) [PMID 33961781]; PRKCA (BioGRID/HPRD) [PMID 9837921]; PTGES3 (BioGRID) [PMID 33961781]; PTPA (BioGRID) [PMID 9837921]; RHOXF2 (IntAct/BioGRID) [PMID 32296183]; RIGI (BioGRID) [PMID 32513696]; RO60 (BioGRID) [PMID 22939629]; SF3B3 (BioGRID) [PMID 33961781]; SMDT1 (BioGRID) [PMID 33961781]; TERF2 (BioGRID) [PMID 19329795]; TERT (BioGRID/HPRD) [PMID 9837921, 11029039]; TIRAP (IntAct/BioGRID) [PMID 26186194, 28514442, 33961781]; TOP3B (BioGRID) [PMID 35748872]; TP53 (BioGRID/HPRD) [PMID 10597287]; TRIM52 (BioGRID) [PMID 33961781]; UBAP2 (IntAct/BioGRID) [PMID 32296183]; VIRMA (BioGRID) [PMID 29507755]; VTRNA1-1 (BioGRID) [PMID 10551828]; VTRNA1-2 (BioGRID) [PMID 10551828]; VTRNA3-1P (BioGRID) [PMID 10551828]; ZRANB1 (BioGRID) [PMID 35944360].